Organism: Candidozyma auris
Source: Gene Ontology annotations
Aspect: cellular component
Evidence codes: IEA electronic annotation

Genes annotated directly (1):
- B9J08_001616: part of, IEA

GO term: single-stranded DNA-dependent ATP-dependent DNA helicase complex
A protein complex that possesses single-stranded DNA-dependent DNA helicase activity.
Identifier: GO:0017117
Synonyms: ssDNA-dependent ATP-dependent DNA helicase complex
Parent terms: is a DNA helicase complex
